# TG(18:1(11Z)/20:3n6/20:4(8Z,11Z,14Z,17Z))

Organism: Homo sapiens
Source: Harmonizome dataset HMDB Metabolites of Enzymes
Set type: metabolite
Association: protein-metabolite associations by manual literature curation
Measurement: association by literature curation

Genes (34):
- DGAT1 (diacylglycerol O-acyltransferase 1)
- CPT1A (carnitine palmitoyltransferase 1A)
- PNPLA4 (patatin like domain 4, phospholipase and triacylglycerol lipase)
- CPT1B (carnitine palmitoyltransferase 1B)
- APOA1 (apolipoprotein A1)
- LIPG (lipase G, endothelial type)
- APOC3 (apolipoprotein C3)
- CPT2 (carnitine palmitoyltransferase 2)
- LIPF (lipase F, gastric type)
- DGAT2 (diacylglycerol O-acyltransferase 2)
- PLB1 (phospholipase B1)
- MOGAT1 (monoacylglycerol O-acyltransferase 1)
- MOGAT2 (monoacylglycerol O-acyltransferase 2)
- PNPLA3 (patatin like domain 3, 1-acylglycerol-3-phosphate O-acyltransferase)
- LIPC (lipase C, hepatic type)
- MOGAT3 (monoacylglycerol O-acyltransferase 3)
- SLC27A1 (solute carrier family 27 member 1)
- PNLIPRP2 (pancreatic lipase related protein 2 (gene/pseudogene))
- APOE (apolipoprotein E)
- LIPE (lipase E, hormone sensitive type)
- APOB (apolipoprotein B)
- LIPA (lipase A, lysosomal acid type)
- MTTP (microsomal triglyceride transfer protein)
- APOA5 (apolipoprotein A5)
- CES1 (carboxylesterase 1)
- APOA4 (apolipoprotein A4)
- CD36 (CD36 molecule (CD36 blood group))
- P4HB (prolyl 4-hydroxylase subunit beta)
- MGLL (monoglyceride lipase)
- PNLIPRP1 (pancreatic lipase related protein 1)
- CEL (carboxyl ester lipase)
- CETP (cholesteryl ester transfer protein)
- LPL (lipoprotein lipase)
- PNLIP (pancreatic lipase)

Link: http://www.hmdb.ca/metabolites/HMDB49466
